Organism: Drosophila melanogaster
Source: TFLink, small- and large-scale evidence (part 1 of 3)

Targets (7354):
Ehbp1, LysX, hyx, Glt, m-cup, CG5364, Gmppa, L2HGDH, CG43102, wech, CG18213, ERp60, CG13937, CG13032, CG5478, Hacd1, Hgsnat, Aldh-RA, CG5664, CG2260, Gcna, Gasz, sbb, stmA, CG6001,
spri, Ent1, CG9932, Br140, mthl5, La, Xpc, qkr58E-1, Reck, CG31720-RA, CG7382, Meltrin, spdi, loj, cnc, Strip, Lsd-2, PpV, CG5335, Iyd, Rrp45, nAChRbeta3, CG31120-RB, CG32626-RD, mdlc,
Tasp1, caps, CG32264-RF, CG10433, CG12093, snf, Tom7, CG15209, MED15, CG5043, CG34409-RA, dah, CG17207, CG30414-RA, CG1271, CG10395, blw, Pura, l(2)gd1, CG2617, CG14253, Klp68D, Flo2, nemy, COX7CL,
Efa6, Lap1, Sgf11, CG42867, RpL21, HP1D3csd, CG33523, cup, CG42676, Creld, Arpc2, CG11360, TM9SF3, MESK2, Hs2st, CG42680, dod, Mgat3, CG5808, CG11710, Np, PolI, Sirt1, CG1888, mtgo,
CG33977-RA, CG8298, usp, Tcs6, Ih-RH, mst, Jhe2, RpS15, Wbp2, CanB2, CstF50, Src42A, egl, aub, Doc2, CG6785, Kdm4B, CG13760, HUWE1, CG13284-RB, Nmt, mnd-RE, pyd, c11.1, CG10366,
mud, CG14312, CG31637, aop, Tim17b1, CG13334, sNPF, cta, MFS3, LManI, Sox14, Cks85A, Fur1, CG14657, CG3348, BcDNA.GH07921, CG11071-RA, CG18135-RC, CG5973, Hel89B, Bre1, CG11986, CG8726, GstE11, Ubr1,
CG15609-RE, GNBP2, PolQ, Calr, CheB38c, kat80, CG14762, lva, GlcAT-P, CG34250, Wnt5, CG42507, XNP, Tom70, CG42361, Fcp3C, Elys, Spn55B, Uch-L5, CG8613, CG10949, Rnp4F, Men-b, Pka-R2, KP78a,
gfA-RA, Paip1, SERCA, CG8778, mge, CG13511-RA, CG13949, ecd, feo, CG31601-RA, mgr, Rme-8-RA, CG14478, beat-Vb, PGRP-LC, CG6277, Pax, Orai, Adgf-A2, CG14767, CG7903, Dh31-R, ss, MED17, wds,
ATPsynC, RNaseX25, CtsL1, C15, CG4831, Kank, mt:CoIII, nwk, BtbVII, CG34125, CG9920, CG8046, CG7094, mRpL1, flz, Vps8, Srp19, CG9356, SclA, Rassf, caz, pain, kibra, sesB, Noa36,
scyl, CG34231, Dus1, vsg, Strn-Mlck-RB, olf186-M, HP1c, CG6885, CG1628, CG7006, Cth, CG10903, slv, Aasdh, CG11740, CheB42c-RA, RpS4, CG33116, mRpL22, Pgam5, CG11655, Mipp2, Itgbn, CG6788, Golgin97,
CG42389-RG, CG3847, CG32685-RC, CG3420, tok, bel, CG1622, CG33474-RA, mRpS23, RpS29, CycE, CG14810, lwr, PpD3, Plc21C, mld, CG13625, CG42260, Rad1, CG16718-RB, CG32264-RE, CG2972, CG4970, wdn, Sirt6,
CG10600, CG13392, Rcd1-RC, nito, CG11629, Aldh-III-RI, Cip4-RB, ste24a, ND-B22, klar, CG6470, Mur11Da, CoRest, U4-U6-60K, ap, prd1, Osi2, RNaseZ, kirre, CG10887, Pp4-19C, Egfrap, DCTN6-p27, Mob2, ETHR-RA,
CG7772, Ptpmeg, how, kis-RA, prel, Sox102F, GstD9-RA, Trxr1, CG18418-RA, CG42395, CG31287, PCID2, mino, CG13445-RA, Elp1, KFase, pav, Nup93-2, Ran, Sh3beta, ZnT77C, CG13319, Vha26, ZIPIC, CG3884-RB,
pps-RA, vtd, ago, kirre-RA, CG6329, mthl15, spidey, CG3294, betaGlu, CG5515, CG15404, IFT52, Vps16A, CG11857, Nmd3, Fdh, neb, RpS14a, Agpat2, CG14220, CG17494-RB, DCP2, Ptp4E-RC, bnl, Buffy,
CG11608, Spn28Db, dtn, Tnks, Sf3a1, ATbp, asl, ND-PDSW, Pgd, Ptp99A, IntS2, Mbs-RA, Paics, Rgk1, ed, tsh, vls, RpS16, CG31033-RE, CG10053, cindr, CG12772-RA, gkt, me31B, CG31076,
AP-2alpha, EDTP, Flacc, AGO2, CG16903, Gs2, eIF2Bbeta, Ubr3, robo2, DnaJ-60, CG14562, CG8229, CG12567, CG10139, Trs31, RpS3A, Cyp6a23, Cht11, CG3061, Asap, Trax-RB, CG4497, CG2712, CG13390-RA, Sytalpha,
Vha16-1, orb-RD, Sep4-RG, RhoL, BcDNA.GH06032, CG2767, Lamtor5, Rab4-RB, sov, Tsen34, Ets21C, OstDelta, CG31998-RA, dmpd, mRpS7, CG2493, dgt5, CG34313, mRpL43, Shawn, CG30020, spen, Gfat2, Prosbeta2, Liprin-gamma,
Ank, Sf3b3, Arc1, CG8043, Rbbp5, CG9328, Mst36Fa, Blos3, CkIIalpha, Tsp3A, CG15739, Gnpnat, dlp, borr, pgant10, Mrgn1, CG42395-RA, CG5986, glu, WASp, ghi, nmdyn-D7, PIG-C, MFS15, Treh,
SCaMC, CG10283, Ant2, CG9988, lectin-24Db, ACC, MFS18, CG33626, CG32425, CG10186-RA, CG33230, St3, Tsp42Ef, Fen1, CG1582, Dpit47, CG8366, ValRS, IKKepsilon, CG34352-RA, EloB, COX7AL2, rpk-RA, CG5953, Nhe3,
Toll-4, hec, CG33494, mRpS5, ph-p, GatB, eIF3d1, Act42A, CG42324, CG31038-RC, CG12868, unc-13, CG46311, CG2641, Rop, Atet, Wdr37, cutlet, CG2082, Zyx, CG33523-RD, Tsr1, Asph, pasha, CG1578,
vkg, Reepl1, CG8870, CG10555, Ubc2, CG33047, Dis3-RA, CG9855, unc-119, CG9921, CG15107, CG4294, rho-6, Past1, CG1407, CG6922, CG15742-RC, Pink1, CG3788, Aos1, Poxm, Ir60b, Tsp86D, ed-RA, lbk-RA,
CG18815-RA, Sk2, Snapin, rpk, Grip163, Gga, xmas, CG1677, CG14907-RB, Ras85D, CG8788, Sting, CG13148, hpo, CG3349, Inx5, Prp18, CG31224, CG15891-RA, Irbp, dre4, CG43229, Grip71, squ, CG7183,
bin3, CG1142, CG2794, CG32812, CG13414, CG2162, UQCR-Q, pyx, CG4984, RPA2, CG7044, CG2129, sd, Plod, LanB1, sw, Imp, Pus10, CG11788, CG12991, Rpt3R, CG12766, CG3008, Nxf3, pths,
CG7745, Plap, CYLD, CG34290, rictor, tho2, CG6983, CG31626-RB, Cyp4d20, CG5541, cdm, hbs-RB, Prim1, CG13919, CG45263, Su(z)12, Vha16-5, mus201, lincRNA.331, CG42388-RF, M7BP, rpr, mRpL30, Srrm1, BNIP3,
CG8892, kra, CG43954, CG4598, CG9641, cathD, CG34192-RA, CG9609, Ndfip, Cep97, GstT1, NijA, Rab1, rtet, CG32032, hng2, jagn, Usp8, BthD, CG3764, CG7728, CG4593, Btk, cer, Sbf,
RasGAP1, enc, TM9SF4, BcDNA:AT03227, Polr2A, ths-RA, CG10764, Tb, toc-RF, Cnx99A, tko, CG9216, mys, CG14764, mRpL32, DIP1-RB, gsb, CG12560, 3, SmE, Arp3, Dhdds, Snm1, Rap2l, Rpn8,
ro, CG2224, Prosalpha7, Adhr, smid, Saf-B, Grx5, pgc, Mrtf, MRG15, RfC4, SpdS, LanB2, CG14755-RA, scramb1, mbc-RA, CG5958, l(3)04053, mh, Hem, viaf, PAPLA1, Dhfr, CG8661, sgll,
REPTOR, cdc2rk-RA, ClC-c, CG12099, Ac76E, CG2246, CG30427-RC, abitram, Rpp14a, Kmn2, dgt3, vfl-RB, Magi, Fem-1, mRpL13, Csp, Atg16, CG42488, ash1, Invadolysin, Ced-12, mod(mdg4), ScsbetaG, CG14971, Rcd4,
CG15141, ATPsyndelta, Thor, PIG-G, DCTN3-p24, CG13955, CG10338, put, Rab40, CG3902, RpL30, CG14275, Edem1, GstE2, Lar, msps, Kr-h1, GstO3, Hel25E, wls, Scm, Atg12, Pi3K92E, Pif1B, CG2247,
Spn42Da, twe, tai, sofe, AlaRS, CG7582, SCAP, CG32573, Top1, CG2217, CG32452, Gcn5, Adk3, lmgB, g, Bdp1, pcs, cu, CG5757, Stacl, BBS1-RA, Sply, Hsp83, CG12547, Hr51,
sktl, eyg-RA, r, Taf7, PIG-B, CG4537, CadN, Arc2, CG9667, AnxB10, Pbp49, CG8441, vir-1, Axn, BEAF-32, qkr58E-2, CG8187, Pgant3, eIF2Bgamma, Rrp47, Start1, CG14995, Blos2, RalGPS, CG4301,
D12, pyx-RA, Actn, MED6, CG3376, Fitm, Nelf-A, CG9150, santa-maria-RA, RpL26, CG10804, fdl, RIC-3, TrxT, CG2059, CG4074, BcDNA.GH02439, ytr, PIG-M, Adi1, Pdp, CG11414, Tsp42Ed, bark, CG34423-RA,
Daxx, aus, CG3534, CG1344, CG32016-RC, CG8578, CG30099, Rpn9, alpha-Man-IIa, alpha-Catr, Elp2, CG18731-RA, CG7920, CG11815, brwl, cwo, Atxn7, Sap-r, sog, Hsepi, Sos, sda, UQCR-14, pns, mthl9,
Septin5, CG3168, CG14194, CSN8, CG10948, Kap3, Uba1, CG7737, z, Xrcc2, CG31612, GstE9-RA, nmdyn-D6, CG33695, Alg7, Sse, Nepl21, robls54B, CG6928, CG14796-RA, Echs1, CG8036, CG7194, miple2, U2af38,
CG8173, CG11790, G9a, Ect3, TfIIEbeta, CG15362, CG4286, alpha-PheRS, CG14174-RA, E(var)3-9, DCTN4-p62, CG10343, Zdhhc8, CG9798, CG9674, PNKP, CG46314, Ipp, SmF, zpg, E2f1, Bruce-RA, r-l, Xe7, CG14561,
RpS25, Cdk2, Dlc90F, CG10727, ash2, MAN1, CG4949, tkv, Ziz, CG31195, Nedd8, mfas-RJ, Syx7, pkaap, tst, RyR, Mps1, Picot, Cerk, Idh3b, scny, Vps20-RA, Polr1A, spag, AdamTS-A,
Nepl8, CG1998, sno, tud, fz, CG18004, CG7866, Hsp23, Fkbp59, ckn, CG33199, Sou, Vha100-1, Alg13, Lnpk, PXo, mam, Prp3, tth, CG11333, cype, Exo84, CG6891, Raf, CG6937,
solo, alphaTub84D, CG10376, CG13151-RA, vg, stc, ci, nonA-l, RhoGAP15B, stet, IntS10, koi, Hrb27C, CG3777, Msp300, tum, Mrtf-RC, Zn72D, l(1)G0004, CG7546, CAH2, pho, CG33111, ems, rost,
vret, Pp1-87B, CG7791, CG13312-RA, Smox, ifc, Cpsf100, gukh, CG33632, CG8321, ATPsynE, Zif, Nup154, Bx, RpL24-like, Prestin-RA, uzip, CG1371, oc, hoip, AP-1sigma-RA, beta4GalT7, l(2)37Bb, Mgat4a, Dbp45A,
Dtwd2, Pep, zuc, ced-6, croc, CG8051, SRPK-RC, Prps, Acsl-RA, CG17816, Optix, CG30387-RG, dob, pix, Vps36, Pld, Cpr49Ab-RA, PGAP5, snama, mod, Ets97D, Afti, Sld5, Ero1L, Aats-val-RA,
Droj2, Fas3, Tsc1, Plp, Rac1, mib2, CG18659-RA, Pvr, Madm, su(f), bip1, Plzf, CG31798, fra-RA, mRpS22, MESR6, Claspin, CG1663, Alg11, osa, CG31810, CG4080, Rel, Dyb, pre-mod(mdg4)-P,
Corin, brv3, mld-RA, retinin, CG14182, CG12258, CG18213-RB, Ac78C-RA, Tl, CG7133, CG42353, Oatp30B, PRL-1, LSm3, brun, CG1971, CG14642, Gem2, CG10581, kek1-RA, CIAPIN1, Nup54, CG8089, Fili, GstD3,
Tango5, mRpL12, mRpS18B, Acox57D-p, spd-2, CG33474, ScpX, abo, Tailor, BCL7-like, awd, Tbc1d15-17, Pez, Dd, Cp190, dmrt99B, Su(var)2-10-RG, Caper, Top3alpha, rst, Cyp6a17, Idh, cpb, CG1416, Tmf,
Arp53D, CG1636, CG33775, mael, CycH, kek5, mTor, RecQ4-RA, woc, Vps60, CG18343, CG16734, CG34331, RpL12, Atg6, Nup107, fabp, fend, Drgx, CG1835, CG4866, CG3652, CG16974-RA, Dus4, CG11893,
Adar, Apc2-RA, sky, Hmt-1, Pal1, CG10984-RB, CG11279, Tif-IA, exd, Taf10b, CG14448, Hsp67Bc, Su(var)3-9, hoe1, Cdk1, Hrs, LpR1, Mccc2, CG17754, CG10864, Oatp58Dc, mia-RA, CG14995-RC, mRpS31, U2A,
CG18622, Dyrk2, del, CG18278, TFAM, Polr2H, Orct, nej, lbl, CG17343, CG12182, hop, Nct, Pgm2a, Tom40, Set1, Spindly, Hsc70-4, IKKbeta, Rip11, Cyt-b5, CG17928, Amun, side-VII, a6,
l(2)dtl, sfl, CG5056, Vav, CG31493, pelo, CG33691-RB, TAF1B, Vps2, CG15356-RA, Rok, Dsor1, BBIP1, CHOp24, stil, Gprk1, mad2, Idh3g, CG1750, CG5167, bgm, CG42613, CG5810, Ide, PrBP,
CG12159-RA, msk, HGTX, CG7564, nAChRalpha3, Cf2, l(1)G0469, H15, AlkB, Sec61gamma, CG10254, CG30377, ftz-f1, Pabp2, AlaRS-m, Nadk1b, Rpi, skd, CG30472, CG11257, CG7879, CG13887, CG9917, blow-RB, Men,
IntS3, Chmp1, iPLA2-VIA, Rab32, sdt-RB, BcDNA.GH05095, GCC88, Mtpbeta, ACSL1, PTPMT1, l(3)07882, CG31149-RA, tei, RpL5, 4E-T, Dmel\CG30456, CG6333, CG31763-RA, CG10209, otk, Cand1, Set, Bro, Nup44A, CG13887-RC,
Cad87A, Cpsf160, eag, RpS19b, PIG-L, l(3)mbn, PGRP-LF, CG46312, ec, CG11686, Fit1, CG34345, SerRS-m, lds, Mmp2, CG42568, CG10470, CG13177, Lpin, Archease, drongo-RC, CG42232, Utx, osp, HPS1,
CG12214-RB, Pef, CecB, ergic53, park, nkd, Naa30A, CG32720, CG15097, Rbsn-5, bdwf, CG14933, HmgZ, RAF2, CG6154, nop5, atl, CG4596, Nin, Npc1a, tow, CG7565, Targ3, cold, CG13991,
CG31729, LeuRS-m, alpha-catenin-related-RA, alpha-Man-Ib, CG14502, Naprt, PMCA, U2af50, ND-B14.5A, Eno, Nubpl, rush, mt:Cyt-b, CG6276, CG11771, pre-mod(mdg4)-B, CG2124, vih, CG6664, CG8180, Nipped-A, CG4860, ox, CG40191-RB, xit,
Aplip1, Spn88Ea, Cap-H2-RB, sgg, dpr19, galectin-RA, dom, aru-RA, Tdrd3, Fkbp14, Ir48c, CG34210, alpha-Est10, Mpcp2, MED21, brk, Vps29, Bsg, SelG, JMJD5, emb, beta-Man, Nup214, CG16888, sdt,
Cks30A, out, Mst85C, CG12118, Kal1, CG11961, LysS, CG14481, HDAC1, Amacr, eff, UQCR-C1, CG6766, CG15533, homer, CG6927, Hakai, stau, Pglym78, Reg-2, jb, CG32306-RD, CG14314, crq, Syx1A,
unc-104, CG18004-RA, ref(2)P, Rfx-RA, Tfb4, CG30076, CG15767, TepIV-RA, Pli, Kif3C, X11L, CG32099, Kdsr, CG6791, Prestin, Leash, Scgbeta, bab2, CG5823, CG11699, loco, CG10561, CG13086, ksh, Uros1,
cic, sens-2, mask, Rnmt, CaMKI, mRpL18, CAP, Pten, nopo, rnh1, aralar1, CG4896, Npc2a, mor, RluA-2, Sin3A, TH1, eater, CG31650, conu, S6kII, AsnS, CG34163, Bap55, Ror,
CG13599, EcR, CG33272, CG5126, pre-mod(mdg4)-O, CG10462, boi-RD, ATPsynO, CG45428, CG16700, CG16849-RA, RNASEK, alpha-Est3-RA, TAF1C-like, esn, CG5191, CG5715, Sfp24F, CG10824-RA, Spn27A, Chd64, CG8155, CG2924, ntc, CG31041-RA,
NaPi-III, RpS18, sv, did, vkg-RA, Eip93F, Zip99C, Pex12, nebu, oys, KP78b, CG14883, Arfrp1, unc, pre-mod(mdg4)-Y, Ifrd1, CG2656, PDZ-GEF, CG7322, SppL, scu, CG2202, CG15530, CG44004, Cdc27,
dpr17, CG16787, Scgalpha, CG41099, GCS2beta, CG4049, l(2)k09022, CG4360, RagC-D, vig, ALiX, CG5805, Akr1B, gsb-n, Cpes, lilli, CG33558-RA, CG33256-RA, Idh-RC, CG6324, TTLL4A, caup, Arp10, CG31705, escl,
CG3308, CG8531, Nmda1, CG12811, Pvr-RA, pre-mod(mdg4)-AA, Paip2, Caf1-55, robo-RB, CG9643, CG12539, CG15561, CG13087-RA, RanBP3, CG17163, XRCC1, CG12746, Xrp1, NK7.1, CG13510, CG34054, Naxd, NtR, PheRS-m, YME1L,
l(3)72Dp, CG14664-RA, TwdlG, CG33969, Rbpn-5, Iml1, LysRS, tmod-RA, mahj, SRPK, Sfp26Ad, Smyd4-3, CG8929, mon2, RpL27A, CG33960-RB, AgmNAT, CG10383, eEF5, CG31381-RA, Prosbeta1, CG30428, CG31751, sdk, CG8157,
CG43190, faf, CG34415-RC, CG42381, Miro, Rbf2, mRpS34, MrgBP, drosha, eIF4G2, t-cup, mi, CG3909, CG40191, shop, P58IPK, CG6316, Mgat1, Pcyt1, CG14400, tea, Haspin, scaf, CG15012, Alr,
apolpp, Piezo, alc, asf1, LanA, fab1, aos, BcDNA.LD22679, hdly, Tsen2, Spn77Bb, CG2701, CG14860, so, sima, RpS15Aa, ida-RA, krz, CDK2AP1, RnrS, EMC7, Ack-like, CG4615, Non2, CG6428,
Irbp18, CG14408-RC, Pi3K21B, CG11617, CG13197, CG11882, CG17754-RA, CG11523, pins, CG10444, eIF3m, AhcyL1, Pa1, wun, Drep2, CG10151-RD, beta'COP, CG7239, Arl4, Phyhd1, BcDNA.GH07466, M6, RpS28a, dnr1, Mkp3,
Usp1, Pak, PCB, mora, Prx6a, Fas2, gft-RB, CG33932, pre-mod(mdg4)-G, Rab11-RB, dsd-RA, mei-38, Rme-8, gry-RB, Tudor-SN, fs(1)Yb, mura, Cip4, kune, 14-3-3epsilon, Prosalpha5, CG30289, Nurf-38, CG5087, CG4927,
MTF-1, Mmp1, Klc, CG9304, BRWD3, CG14664, CG8677, Mgtor, CG15643, Nedd4, brn, CG4119, Obp99c, Golgin245, CG44438, Lac, CG30051-RC, ClpX, mbc, D2hgdh, CG6479, CG7518, san, CG17977, CG30394,
dgt1, Pat1, Pcf11, CG34359-RC, Naus, Pdk1, Use1, CG42535-RA, CG17338, TMEM216, mim, Ttc19, Strump, comm, CG13585, ara, kay, pre-mod(mdg4)-E, CG9922, PICK1, lin, rad50, Rpt6, CG31808-RC, Dcr-2,
CG31626, Ip6k, Lint-1, CG17691-RG, PolE4, Ppcdc, cl, CG17145, RpS9, mav, kst, p24-1, Cln7, His1:CG33864, HisRS, rept, smg, ATP8B, BcDNA.GH06717, Cap-G, Rlb1, pan, SREBP, CG30466, dco,
ND-49, Nufip, CG12863, CG7420, Ugt50B3, SLC5A11, prod, sp3, CG3071, Hexo2, Sirt2, Tsf2, CG17570, Fib, CG7460, RpL23A, Gle1, CG43736, Ae2, LeuRS, CG1648, Ugt37D1, modSP, Vsp37A, CG3386,
Phf7, Aps, mib1, Nadk1a, fog, DAAM, CG14966, CG10321, Rab11, ush, Ostgamma, Tis11, CG41623-RA, Rrp42, CG1146, CG12848, CG17652, svr, mfas-RG, egr, Arpc4, CG9555, Su(z)2, CG12863-RA, sano,
Catsup, CG33295, sxc, CG33679, Ank2-RH, Dgkepsilon, l(3)87Df, CG7871, nuf, ABCB7, Polr3H, Phf5a, CG32473-RA, Mnt, CG10333, CG6933, Hil, piwi, Abcd3, Ubc6, Roe1, temp, kipf, shtd, CG12676-RA,
Prp8, exu, Gr5a, CG13284, CG9626, Strn-Mlck, Rfx, CG17454-RA, CG10660, DUBAI, Rpn3, shps, Pof, CG11825, CG7115, CG6685, 18w, CG34284-RA, Proc-R, CG34125-RA, Pex11c, CaMKII, CG11180, Sms, CG5214,
Pif1, Girdin, CG18428-RA, CG10194, Khc, CG12541, Pfk, CG14778, Stoml2, CG31759-RC, grk, Stt3B, CG6230, hrg, Patj, CG32832, CG5196, CG42516, homer-RB, CG12128-RA, CG14608-RC, Trx2, CG1116, Ubc10, beta-PheRS,
Tmx3, CG16974, CASK, Lip4, CG5861, Galphas, Hmgcl, Slik, CG7906, CkIalpha, Dok, otk2, Coq9, Polr3B, Vamp7, Dbp80, UK114, CG5013, CG12795, atms, CG10344-RA, CG12237, Prx6005-RA, Npl4, Idh3a,
CG14196, Lon, ca, CG6961, CG14629, Eph, CG7394, Sec24AB, Nup75, Pex1, CG11776-RA, Rpt5, CG10222, CG15208, sba, CG31036, Helz, CG8112, CG8545, RpL18A, mTTF, Zcchc7, CG11563, Dph4, MEP-1,
CG1275, drk, CG7985, PolZ2, RpS27, Dora, CG12581-RA, ZnT86D, CG44837, Baldspot, COX7B, cdi-RA, CG9391, Pmi, CG30156, CG3165, CG9302, CG34033-RA, Slh, Lasp, SC35-RB, CG33493, CG10184, Prip, CG5854,
trx, Spt5, Tmep, CG7099, l(3)82Fd-RN, dop, MCTS1, Pex11, MED8, drpr, CG12920, IntS8, BcDNA, Polr2F, Trf2, Task6, insb, CG3603, CG32202, Fatp1, Gsc, CG8673, His3, E23, CG5793,
SelT, ranshi-RA, Nrt, CG11537, Vmat, TBC1D23, CG15083, Acsx2, egg, Kdm3, Cyp6v1, Art1, CG14990, NKAIN, CG4291, Actn3, Ltn1, CG14864, CG8927, CG7386, CG4199, Nup35, Polr2C, Nepl19, tapas,
CG4972, Atg18a, RpS17, ric8a, CG4645, CycB3, Etf-QO, CG31678, CG14711, Mic26-27, CG42340, CG42819, Abi, CG8064, Tbcc, E5, nac, CG12608, CG15019, fd96Cb, kni, CG5577, Sry-delta, exo84-RA, mthl7,
kek1, CG12213, Nf-YB, Pdcd4, Bet5, Mettl4, Syx18, unc-5, Tsp66E, CG4975, yki, Ptpa-RA, glo, DAT, CG17600, CG7970, Smyd4-4, Atu, Dph1, tyf, CG3635, mRpL47, CG12054, WRNexo, CG14414,
Rbm13, Ge-1, SPoCk, Ppa, CG43295, Galk, Bug22, achi, hng1, ome, Mis12, Trim9, Grip84, Prosalpha2, CG14244, IntS9, Ilp5, CG42833-RA, Hr3, CG5989, CG8915, Tes, ND-SGDH, CG11777-RA, ATPsynG,
CG34436, pre-mod(mdg4)-C, hay, RapGAP1, unc-13-RC, CG5004, DIP1, Mettl3, RpS23, Ptpmeg2, CG5446, Appl, NHP2, ND-13B, Remo, CG17090-RA, ATPsynF, Gadd45, CG13220, Naa80, Mov10, CG5558, Zwilch, CG2921, CG14527-RA,
Dmtn, BcDNA.GH03108, Uev1A, hd, sug, Pi3K68D, CG2126, Gr59f, milt, CG13384-RF, red, Ugt35D1, Dronc, Or88a, CG9525, Kots, Z600, Fkbp12, Gapdh2, CG9281, CG4768, CG42748, CG5080, mRpS16, CG9727,
CG32176, ari-2, HisT, ND-B17, alph, ABCB7-RB, tral, Cap-D2, CG7182, Mulk, CG11859-RA, CCT5, Ski6, Not1, Jasper, Chro, Rcd2, CG17142-RB, Pss, cert, Tbcb, CG11293-RA, CG33158, phr, shot,
CG14805, vari, SmD1, CG13810-RA, flw, cenB1A-RB, CG4424, Fis1, CG9967, ICA69, aru, moi, CG34005-RB, pch2, CG34126, CG8600, CG12713, CG45092, GstE10, CG17107, CG43124-RA, CG6984, Targ1, CG5853, btn,
Suv3, CG5339, mt:ND1, ninaG, CG32717-RA, Tep1, mus81, Ance, klu, CG18259, CG34033, Hsl, CG5885, Cdk7, PIP4K, ph-d-RB, SPoCk-RC, CG46320, Vta1, CG32440, Adf1, CG7320, Sps2, CG44139, DCTN1-p150,
futsch, Txl, da, CG11597, Ccdc56, elB, mfas-RK, Mat1, Brr2, CSN6, sea, CG9467, arr, CG7997, Rab23, CG2765, CG9003, l(3)neo43, CG15237, Crtc, unc-13-RB, CG13551, Sgt, Syp, CG9449,
CG6282, CG4882, S6KL, CG17646-RA, Dic1, vlc, Boh2, ben, CG9628, CG7800, CG34159, pdm3, CG15523-RB, CG15011, Scamp, Unc-115b, cDIP, CG40451-RA, BckdhB, CG11838-RB, spirit, CG9257, glec, CG42656, chn,
CG5131, Sas-4, MESR4, PAN2, CG44040, mbm, Dlip2, zfh2, CG10413, pim, Tsp39D, Ing5, CG33791-RB, Pms2, ND-ACP, Bet1, CG15120, Nap1, Tango10, tacc-RA, CG2310, trsn, BcDNA.LD34475, Snrk, GstZ1,
CG32017, tant, CkIIbeta, CG12301, CG8093, pAbp, CG9515, Alms1a, CG43324, CG3907, lin-52, crp, Rab8-RA, CG34288, Nup58, CG42240, fwd, mRpL52, wcy, ck, l(2)37Cb, Vinc, simj, Cals, Mo25,
nudC, Septin2, E(bx), mei-P22, CG5188, ORMDL, CG12170, Syn1, UbcE2M, CG32249, CG31063, fuz, ct, CG13216, l(3)05822, CG43072-RA, CG3703, Trax, udd, CG12896, CG13907, CG1764, HIPP1, Pop2, CG10492,
CG44286, Secp43, EloA, CG14442-RA, ics, CG18476, CG32856, Lis-1, vri, CG10177, CG34054-RA, CG13398, 14, CG42674, fidipidine, CG15317, Cdc14, Mppe, Chrac-16, Pect, CG16833-RB, CG11110, CG14186, Lcp3, CG7789,
mri, l(2)05714-RB, Spt6, CG13876-RA, CG17127, CG43074, alphaCOP, siz, nes, CG7484, Pgant35A, Dh31-R-RA, Shark, Ptpa, CG8818, mute, Ptip, GstE14, Klp98A, CG43088, 128up, sol, CG3829, raptor, bug,
CG6294, lt, PolrMT, mRpS18C, Df31, CG13559, RpL29, CG8950, Tsp47F, CG9737, mRpL21, CG44088, AsnRS, CLIP-190, Nepl16, CG9485, CG32647, Mst84Dd, CG31548, CG1513, Mnn1, CG6094, CG3364, CG12986, CG5592,
CG11168-RA, Ac13E, CG32741-RA, CG8312, CG16743, ham, CG42445, Veneno, Fbl6, Yip1d1, AGO1, Got1, PolD2, CG4259, Nepl20, spoon, Kap-alpha3, Adck1, CG1620, CG3358, Uxs, ewg, Rh5, Nca, Pbp95,
CG16734-RA, ida, Vha100-4, daed, CG14304-RB, Gp210, mlt, pre-mod(mdg4)-AE, Gp93, Smyd3, cpa, Ldaf1, Thd1-RA, Ctr9, chk, dgo, Acf, pita, fbp, CG32763-RA, lms, CG13658, Dfd, CG8617, Tgi,
AspRS-m, CG33981, CG15120-RA, ppk5, Stat92E, rdgBbeta, Sec13, CG10249-RJ, CG8516, CG7231, ms(3)K81, CG12012-RA, CG6178, Gint3, CG3032, side-IV, CG14351-RA, Nelf-E, CG14053, CG14965, CG33170, twin, RASSF8, Dak1-RA, CG42819-RA,
CG7523, CG5377, CG14200-RA, CG34315, CG13698, CG14225-RA, PNUTS, CG15916, CG3040, CG46280, poe, Tfb5, Aef1, wb-RB, ball, gry, AGO3, CG9752, ths, Naa60, beat-IIIc, Orcokinin, Irk1, CG30423, Mmp1-RC

Transcription factor: fs(1)h (female sterile (1) homeotic)
